Gene list: bronchopneumonia
Species: Homo sapiens
Database: Harmonizome dataset DISEASES Text-mining Gene-Disease Association Evidence Scores
Description: A pneumonia involving inflammation of lungs that begins in the terminal bronchioles, which become clogged with thick mucus that forms consolidated patches in adjacent lobules. It is caused by bacteria and viruses. (Human Disease Ontology, DOID_12375)
Set type: disease
Association: gene-disease associations from automated text-mining of biomedical literature
Measurement: association by text-mining

Genes (112):
HSF4, KSR1, WASHC2C, CD79A, PI3, MYO1D, CCDC39, CD4, GCOM1, CRCP, DAPK2, HELLS, TIMM13, DEFA1B, DEFA1, C11orf40, OAS2, GZMK, ALPG, ALPP, ALPL, ETHE1, S100A8, ALB, AADAT,
NBPF1, LACTB, KYAT1, MACF1, MAPK10, TNFRSF18, REV3L, COL14A1, MINK1, S100A9, MANBA, HP, HPR, CD248, IL1B, BPGM, PGAM2, ITGB6, HSH2D, FOXD3, TOB1, LDHA, CRP, LDHAL6A, FRS2,
ADH5, EEA1, IL12RB1, PGAM1, IGLL5, BTNL2, GGT1, CFTR, UBA52, PLOD1, REXO1L1P, CXCL14, TNF, CD19, CA9, DPT, AGA, KCNJ13, KLF6, GNB1, DEFB1, NCAM1, FPR1, OR10R2, NOVA2,
SLC11A1, SOD2, BTK, NPHS1, CHD7, DEFB4A, RDH11, GZMA, LDHB, PORCN, TSPO, ALAD, ELANE, UBB, GOT1, SV2B, AVP, C3, SOCS1, GOT2, NPC2, PRG4, CD47, TPI1, SLPI,
CD5, NOS1, SFTPB, NDUFB11, FBN2, LYZ, CD7, ADSL, PC, POMC, B2M, PTS
